# hsa-miR-4664-3p

Organism: Homo sapiens
Source: ENCORI (starBase), predicted sites supported by Argonaute CLIP-seq

Targets (54):
- PEDS1-UBE2V1 (PEDS1-UBE2V1 readthrough)
- WIPI1 (WD repeat domain, phosphoinositide interacting 1)
- STIMATE (STIM activating enhancer)
- PLXND1 (plexin D1)
- CAMKK2 (calcium/calmodulin dependent protein kinase kinase 2)
- MAVS (mitochondrial antiviral signaling protein)
- SYPL1 (synaptophysin like 1)
- SNAP47 (synaptosome associated protein 47)
- C18orf32 (chromosome 18 open reading frame 32)
- MED13L (mediator complex subunit 13L)
- TPP1 (tripeptidyl peptidase 1)
- POLR1E (RNA polymerase I subunit E)
- CREBRF (CREB3 regulatory factor)
- OLFM1 (olfactomedin 1)
- LRP10 (LDL receptor related protein 10)
- BBC3 (BCL2 binding component 3)
- AMMECR1 (AMMECR nuclear protein 1)
- IFFO2 (intermediate filament family orphan 2)
- YAP1 (Yes1 associated transcriptional regulator)
- UBE2V1 (ubiquitin conjugating enzyme E2 V1)
- ARNT2 (aryl hydrocarbon receptor nuclear translocator 2)
- ECHDC1 (ethylmalonyl-CoA decarboxylase 1)
- CCNF (cyclin F)
- RPL17-C18orf32 (RPL17-C18orf32 readthrough)
- SH3BGRL2 (SH3 domain binding glutamate rich protein like 2)
- GPATCH2L (G-patch domain containing 2 like)
- CCT3 (chaperonin containing TCP1 subunit 3)
- GOLGA3 (golgin A3)
- USP25 (ubiquitin specific peptidase 25)
- FKBP4 (FKBP prolyl isomerase 4)
- UQCC1 (ubiquinol-cytochrome c reductase complex assembly factor 1)
- ABCA2 (ATP binding cassette subfamily A member 2)
- FOSL1 (FOS like 1, AP-1 transcription factor subunit)
- PCMTD2 (protein-L-isoaspartate (D-aspartate) O-methyltransferase domain containing 2)
- NHLRC2 (NHL repeat containing 2)
- CDK2AP2 (cyclin dependent kinase 2 associated protein 2)
- C6orf120 (chromosome 6 open reading frame 120)
- INSIG1 (insulin induced gene 1)
- SPTSSB (serine palmitoyltransferase small subunit B)
- QSOX2 (quiescin sulfhydryl oxidase 2)
- ORMDL1 (ORMDL sphingolipid biosynthesis regulator 1)
- DOT1L (DOT1 like histone lysine methyltransferase)
- MN1 (MN1 proto-oncogene, transcriptional regulator)
- SETD5 (SET domain containing 5)
- BCL6 (BCL6 transcription repressor)
- DNAAF5 (dynein axonemal assembly factor 5)
- PRR14L (proline rich 14 like)
- CLDN5 (claudin 5)
- NOL11 (nucleolar protein 11)
- AQP3 (aquaporin 3 (Gill blood group))
- PEA15 (proliferation and apoptosis adaptor protein 15)
- ZBTB10 (zinc finger and BTB domain containing 10)
- ZNF317 (zinc finger protein 317)
- NCOA4 (nuclear receptor coactivator 4)
